lateral TG part of the periaqueductal gray
Mus musculus, Enrichr library Allen Brain Atlas

Set type: genes expressed above or below the brain average in a brain structure
Resource: http://www.brain-map.org/

Up-regulated or higher (301):
Abcc12, Abcc8, Adam17, Adamts3, Adra2b, Airim, Aldh1l1, Aldoc, Ang, Angptl3, Anxa10, Apoc4, Arhgap42, Arrb2, Arrdc5, Asl, B3galt5, Bcl10, Bend6, Bex3, Bnc2, Btn2a2, C16ORF74, C2ORF50, C3ORF67,
Cachd1, Caprin2, Cavin4, Cd83, Cdc7, Cdh24, Cer1, Cetn1, Chd6, Chordc1, Chrm2, Chrna4, Cldn7, Cldnd2, Clec4n, Clgn, Cln6, Col11a1, Col15a1, Col16a1, Crebl2, Crebzf, Crlf2, Csrp1, Cstb,
Cstf2, Ctps1, Cubn, Cxcl2, Cxcl5, Cygb, Cysltr2, Ddx4, Disp2, Dlec1, Dmbx1, Dnai1, Dnajc27, Doc2a, Dppa4, Dsg4, Efcab7, Eml2, Endod1, Epha8, Ephb1, Ephx3, Ergic2, Esrrb, Exd1,
FAM127A, FAM127C, Fam72a, Fam81b, Fam89a, Fbxo3, Fbxo9, Fcrl1, Ffar3, Flt3l, Fn3k, Fnbp1, Fxyd3, Fyttd1, Fzd1, Gjc3, Glra3, Gls2, Gmppb, Golim4, Gpc5, Gpr101, Gpr20, Gpr35, Gpsm1,
Gpt2, Gpx7, Grin2d, H2ac15, H2aj, Haghl, Hcn2, Hcrtr1, Hdac11, Heatr5a, Hes3, Hexim2, Hgsnat, Hilpda, Hjurp, Hnrnpa2b1, Hs6st2, Hsf4, Htr2c, Icmt, Igbp1, Il10, Il33, Insc, Irf6,
KIAA0930, Kif18b, Klhdc9, Klhl1, Lama5, Lefty2, Leng1, Lgi3, Lingo4, Llgl1, Lrr1, Lrrcc1, Ltbp3, Lypd6b, Lyrm4, Mab21l1, Mageb5, Map3k4, Map4k2, Map7d3, Mastl, Mboat1, Med1, Mex3c, Micos10,
Mid2, Minpp1, Mmp13, Mobp, Mog, Mpl, Mtrr, Mylk4, Naglu, Nell1, Neurog1, Nfkbib, Nkrf, Nmrk2, Nol7, Nova1, Npas1, Nrip2, Nsmaf, Nudt6, Olfm4, Opalin, Oprl1, Or1j1, Or4k5,
Paqr5, Pbk, Pdk3, Phb1, Pi15, Pigl, Pigo, Pip5kl1, Pitx2, Plb1, Plekhb2, Plekhh1, Plscr5, Pnkd, Pnpla6, Podxl2, Polr2m, Pou4f1, Ppara, Ppie, Ppp3r2, Prss21, Prss41, Psd4, Psmb9,
Psmd5, Ptpn11, Pwwp3a, Qrfpr, Rab34, Rasgrf1, Rassf1, Rcan2, Rdx, Rfx7, Ribc1, Rnase1, Rnase10, Rnaseh2b, Rnd1, Rnd2, Rps15a, Rps8, Rtel1, Rwdd2a, Sars2, Scgb3a2, Scn3a, Sema3f, Serpine2,
Slc12a2, Slc17a6, Slc39a14, Slc45a4, Slc4a9, Slc67a1, Slc6a11, Slc8a3, Slco4c1, Snapc2, Sncg, Sntb2, Snx30, Socs5, Sp1, Specc1, Spin4, Spink1, Srl, Srpk3, St3gal6, Stag3, Stx16, Stxbp1, Syt2,
Taar5, TAS2R10, Tcerg1, Tcf7l2, Th, Tinf2, Tm4sf1, Tmem145, Tmem154, Tmem212, Tmprss3, Tmx4, Traf4, Trim66, Trpm1, Tspan2, Tst, Ttc3, Ttc39a, Ttn, Ttpa, Ttyh2, Tubal3, Tubgcp3, Tufm,
Ube2j1, Ubfd1, Ugdh, Ugt2a2, UGT2B28, Unc5b, Usp44, Usp8, Uts2r, Vamp1, Vamp4, Vamp5, Vsig4, Vwa5b2, Wscd1, Zbtb11, Zfyve9, ZNF175, ZNF23, ZNF267, ZNF358, ZNF395, ZNF502, ZNF566, ZNF726,
Zscan5b

Down-regulated or lower (300):
Pcdha2, SERPINA1, Creb3l3, Abhd5, Fars2, Nfu1, Trp73, Gdf9, Nuf2, Tap2, Faim, C1ORF74, Camk1g, Tdrd3, Mstn, Fktn, Bcl2l10, Cxcr1, Acsl4, Mpped2, Cd86, Alpk1, Tgfb1i1, Ttll8, Dtna,
Tmem101, Dera, Gtf2e2, Ms4a1, Krt24, Ajap1, ZNF362, Slc33a2, Nuak1, Alkbh1, Zbtb22, Rnf7, Fdxacb1, Larp1, Eif4enif1, Lclat1, Wfdc9, Nlrp5, Dhx40, Frg1, Msh4, Tmem114, Otol1, Slc6a19, Rnf20,
Bag4, Ibsp, Neu2, Slc26a2, Chlsn, Hrh4, Cfap70, Sdcbp2, Hsd3b1, C8ORF4, Slc68a1, Proc, Brpf3, Stk26, Zcchc9, Foxr1, Lrrc18, Trib1, Nxph2, Srbd1, Myl2, Cntf, Cxcl10, Zfp474, Egln2,
Pgap1, Tspan31, Egfl6, F2, Spata20, Zfp41, Efna5, Psmd8, DAZ2, Slc5a7, Asb11, Cyp24a1, Lvrn, Aldh16a1, Ctsz, Vpreb3, Ror1, Fbxw9, Magt1, Atp10a, ZNF438, Acadm, Pcdh8, Crygb, Fgfbp3,
Fyco1, Lysmd3, Myoz1, Nsmce1, Rpl7l1, Crygs, Rftn2, Gemin4, Stx2, Atp6v0a4, Tiam2, Barhl1, Mthfd1l, Hhat, Slc25a35, Ms4a5, C4ORF51, Cntd1, Rpa3, Prelid2, Sdr16c5, Il21r, Carm1, Homer2, Myh3,
Irx4, Sim1, Lrp10, Gpx1, Jmjd4, Stk32a, Muc13, Rem2, Mms22l, Gabra2, Pnrc2, Esr2, Pou2f1, Htr3a, Stk4, Foxi2, Trpc6, Hivep3, Xpa, Fndc3b, Adam11, Ybx1, Awat1, Btla, Bub1,
Cdc42ep5, Zdhhc18, Rbmx, Slc43a1, Cldn16, SULT1C3, Cav2, Gucy2c, Hbp1, Morc4, Casq1, Igfbp1, Otub2, Nxn, Arg1, Lat2, Rspo2, Dnase2a, Acvr1c, Abhd2, B3gat2, Cep152, Rfc1, Ctdspl, Dscam,
Rgs12, P2ry10, Anxa7, Nphp4, Kng1, Prkaa2, Chml, OR5J2, Hpgds, Ap4m1, Angpt2, Acot12, Ampd1, Mid1, Map4k1, Hgfac, Zfp672, Hoxa7, Pla2g10, Ces4a, Pik3c2g, Fxyd1, Rpia, Mob1b, Sh2d1a,
Or9a2, Lrrc58, Amacr, Fabp6, Llph, Tlr6, Slc23a3, Pip, H2az2, Tspan33, Krt32, Kctd21, Rhod, Hsd11b2, Smg5, Oas2, Cacng4, Prss22, Nek5, Ccdc38, Ern1, Guca1a, Smad3, Saxo2, Adamts6,
Srpx, Crp, Adm, Mmrn1, Tmem9b, Mettl22, Cdca7, Ermap, Gfpt2, Fzd9, Plbd1, Tbl1x, Gja8, Ufsp1, Cd28, Il4, Hars2, Bcl7c, Zswim3, Miox, Slc45a2, Prkab1, Tns4, Morn3, Dcbld1,
Mcrs1, Ube2t, Zcchc3, Atf3, Bhmt, Scml4, Map3k15, Klhdc8b, Actbl2, C19ORF25, Ubxn6, Ccdc122, Csf3, Glg1, Hyal4, Sgpp1, Zranb3, Sardh, Cinp, Prss23, Ppfia2, Adam20, Serp1, Mtr, Cisd3,
Vcl, Tmem237, Actn4, Chchd6, Ltf, Osbpl1a, Txn1, C7ORF31, Dsc2, Sh3bgrl, Sema3a, Smyd4, Plac1, Slc35d2, Lcmt2, Cripto, Slc67a2, Ucp2, Zbtb44, C9ORF43, Tnfrsf11b, Heatr6, Kcns2, Phf21b, Uhrf2
